# MARK4 (microtubule affinity regulating kinase 4)

Organism: Homo sapiens
Source: KEA3, NetworKIN library
Content: substrates predicted by NetworKIN

Predicted substrates (24):
- MAP2 (microtubule associated protein 2)
- DFFA (DNA fragmentation factor subunit alpha)
- STK11 (serine/threonine kinase 11)
- PAWR (pro-apoptotic WT1 regulator)
- STRADB (STE20 related adaptor beta)
- TUBA4A (tubulin alpha 4a)
- PRKCG (protein kinase C gamma)
- HGS (hepatocyte growth factor-regulated tyrosine kinase substrate)
- STRADA (STE20 related adaptor alpha)
- PPP2R1A (protein phosphatase 2 scaffold subunit Aalpha)
- YWHAZ (tyrosine 3-monooxygenase/tryptophan 5-monooxygenase activation protein zeta)
- MYH10 (myosin heavy chain 10)
- USP16 (ubiquitin specific peptidase 16)
- GRIK4 (glutamate ionotropic receptor kainate type subunit 4)
- HSPA4 (heat shock protein family A (Hsp70) member 4)
- TUBB2A (tubulin beta 2A class IIa)
- PARD6A (par-6 family cell polarity regulator alpha)
- USP7 (ubiquitin specific peptidase 7)
- MYH9 (myosin heavy chain 9)
- TUBA1A (tubulin alpha 1a)
- CYFIP1 (cytoplasmic FMR1 interacting protein 1)
- MYO18A (myosin XVIIIA)
- ACTA1 (actin alpha 1, skeletal muscle)
- MAP4 (microtubule associated protein 4)
